Organism: Mus musculus
Source: CellMarker 2.0
Tissue: Skeletal muscle
Condition: normal

Marker genes (1):
- Dcn (decorin): experiment (PMID 33311464)

Cell type: Fibro-adipogenic progenitor cell, Skeletal muscle
Papers: Single-nucleus RNA-seq identifies transcriptional heterogeneity in multinucleated skeletal myofibers. Nature communications 2020 (PMID 33311464)
